ZNF470 (zinc finger protein 470)
Homo sapiens, ChEA3, GTEx co-expression library

Content: the 300 genes whose expression follows the factor's most closely across GTEx samples

Co-expressed genes (300):
ZNF583, SCRN1, ZNF582-DT, NLGN1, IGIP, SKA2, ZFP82, ZNF568, MAP9, PGBD1, CDC42BPA, FAM66C, ZNF285, ZFR, ZFP28, MTCL3, BOLA3-DT, THAP10, ZFP37, RPRD1A, ZBTB41, HDGFL3, PRELID3A, ACTR6, SLC35B4,
MSANTD4, NALCN, AKAP11, GNPDA2, MPP2, CLASP2, TTLL7, ZFP90, ZC3H12B, FAM218A, DNM1L, KIDINS220, LINC00641, NACAD, PSIP1, MAGI2, KBTBD6, MICU3, CAMSAP2, FAM168A, GET1, APBB1, BMI1, SMIM13, JAKMIP2,
RUFY2, CLIP3, ARHGAP21, MRFAP1, RPS6KC1, CEP97, GMFB, GNAZ, ZMYND11, ARL3, HACE1, DDHD2, TCEAL7, NF1, SEPTIN7, ZNF542P, PHAX, WASF3, MAP1B, SLC45A1, MATR3, ARMC1, GALNT13, ZNF667-AS1, KHDC1,
MINDY2, SERINC1, ZFP1, MRFAP1L1, RBSN, SALL2, HDHD2, FAM168B, BEND6, KIAA0408, LINC02693, PTPRD, DYNC1H1, ICA1L, BBS7, MTMR9, RAP1GDS1, ATG4C, DNAL1, TRIM23, KLC1, PRKD2, ZNF461, PRNP, ARB2A,
PAAF1, OTUD6B-AS1, C14orf132, SYT9, CAMTA1, CLIP2, TSPYL3, EID2B, FMN2, ZNF260, SYT11, DNM3, ABI2, NACC2, CNTN1, COA5, QARS, TRAM1L1, SUGT1, VAMP8, SPOCK1, ZNF781, ZNF536, TLCD5, RREB1,
GPR173, GDF11, KIF3A, RTL6, GPRASP3, KCTD7, C5orf24, MMP16, PURG, CNRIP1, FEZ1, MTSS2, FRS2, ZFP30, UBE2V2, AGAP1, TMEM126B, CBX1, DIPK1A, ZNF404, PNMA1, CHIC1, ZNF883, H2AZ2, EID1,
CORO2B, ZNF415, USP46, MINDY3, FBXW11, SCOC, ARL6, PJA2, CEP15, MAGEH1, F11R, TMEFF1, TCEAL3, DPYSL2, PIM3, GTF2H5, CCP110, MEGF8, RAB41, MTMR7, KCNJ9, LCA5, ATF2, YWHAQ, KIFBP,
FAM131B, PRKACB, LOH12CR2, NUCKS1, GDAP1, PCDH9, SCAMP2, RGS17, TBCB, CALM2, TSLIG3B, GARNL3, C12orf76, TRAF3IP2-AS1, ZBED11, KCTD6, BCL2L2, ASPHD1, CADM2, CEP170, ST18, RFTN2, ALDH16A1, KIF5C, APH1A,
PTPN11, LDLRAD4, ELAVL3, ZNF112, BRD3OS, MBLAC2, PEA15, NAT14, NTM, LIN52, CHST10, ASIC1, FRMD5, FAM169A, RAB28, TSPYL4, RTL5, ASB1, ZFP2, TRPC1, ANKRD13B, GDI1, TERF1, SLC6A15, RIPPLY2,
PCDHA1, NFASC, KLHL32, CDS2, FAM228B, ENOPH1, HABP4, DCTN1, SPIN1, DNAJC27-AS1, ZNF585A, ADGRB3, SMIM8, SEC62, NCAM1, SEPTIN4, NAPG, NIPAL3, MAP6D1, ZNF566, C3orf70, CACNG7, FAM149B1, REEP2, PAFAH1B2,
POU3F3, TCEAL2, AMER2, ARAF, SLC35A5, IFT38, RNPEP, BDNF-AS, TMEM240, TCEA2, DNAJC6, RAP2A, NAV3, DNM2, ZNF569, TRIM2, ZNF329, PHACTR3, NLGN2, ZNF471, DYNC1I1, ZNF25, DCLK2, LARP6, ANK2,
ULK2, CPT1C, ZSCAN26, DYNLL2, VPS41, FRS3, MAP6, FRA10AC1, ZNF582, PPP5D1P, FAXC, TUBA1A, ZNF177, SKP1, TRPM3, TNRC6C, SOBP, GRIA4, ZIM2-AS1, ZBED8, MTURN, SH2D3A, JAKMIP3, PSMD10, HPF1
